microRNA set: CUGCAGA
Species: Homo sapiens
Database: miEAA, miRBase Seed family mature

microRNAs (1):
hsa-miR-3158-5p
